Organism: Homo sapiens
Source: Harmonizome dataset GeneRIF Biological Term Annotations
Set type: biological term
Association: gene-biological term associations from literature-supported statements describing functions of genes
Measurement: association by literature curation

Genes (21):
BID, CAMP, CASP3, CFLAR, CTCF, ERBB2, FABP3, HMOX2, JUND, KDR, MAP2K7, MAPK1, MAPK3, MCOLN1, PRKACA, PRKCA, S1PR1, SPHK1, TNF, TNFSF10, VEGFA

Set: ml1
